# spliceosomal complex

Organism: Candida tropicalis MYA-3404
Source: Gene Ontology annotations
Aspect: cellular component
Evidence codes: IEA electronic annotation

Any of a series of ribonucleoprotein complexes that contain snRNA(s) and small nuclear ribonucleoproteins (snRNPs), and are formed sequentially during the spliceosomal splicing of one or more substrate RNAs, and which also contain the RNA substrate(s) from the initial target RNAs of splicing, the splicing intermediate RNA(s), to the final RNA products. During cis-splicing, the initial target RNA is a single, contiguous RNA transcript, whether mRNA, snoRNA, etc., and the released products are a spliced RNA and an excised intron, generally as a lariat structure. During trans-splicing, there are two initial substrate RNAs, the spliced leader RNA and a pre-mRNA.

Genes annotated directly: part of, IEA (5):
- PRP45 (mRNA splicing protein)
- CTRG_03551 (U2-type spliceosomal complex subunit)
- CTRG_01091 (mRNA splicing protein)
- PRP8 (U4/U6-U5 snRNP complex subunit)
- CTRG_05341 (U4/U6-U5 snRNP complex subunit)

Identifier: GO:0005681
Synonyms: spliceosome complex
Parent terms: is a nuclear protein-containing complex; is a ribonucleoprotein complex
